transgene silencing variant
Caenorhabditis elegans, WormBase phenotype annotations

Animals exhibit variations in the homology-dependent transcriptional level silencing of the expression of exogenous DNA that has been introduced into the organism, compared to control. In C. elegans this silencing occurs only in the germline.

Identifier: WBPhenotype:0001593
Parent terms: is a maintenance of gene silencing variant
Child terms with annotated genes: germline transgene silencing variant (27); somatic transgene silencing variant (103)

Genes whose perturbation gives this phenotype (12):
- drh-1 (Helicase ATP-binding domain-containing protein;RNA helicase): (allele) WBPaper00060692
- F15B10.5: (allele) WBPaper00060692
- F15B10.6: (allele) WBPaper00060692
- hsp-6 (Heat shock protein hsp-6): (allele) WBPaper00060692
- lin-35 (Retinoblastoma-like protein homolog lin-35): (allele) WBPaper00046889
- lin-36 (Protein lin-36): (allele) WBPaper00046889
- lin-9 (Protein lin-9): (allele) WBPaper00046889
- lsy-2 (Zinc finger protein lsy-2): (allele) WBPaper00046889
- morc-1 (ATPase morc-1): (RNAi) WBPaper00041063
- plp-1 (Transcriptional activator plp-1): (allele) WBPaper00060526
- rde-4 (DRBM domain-containing protein): (RNAi) WBPaper00041063
- tam-1 (RING-type domain-containing protein): (RNAi) WBPaper00003822

Further genes annotated to more specific terms (109):
aco-2, alg-1, arp-6, cdl-1, cfim-1, cfp-1, cin-4, cpf-2, cpsf-2, cth-2, D2096.14, dcr-1, ddx-15, dpy-20, E02H1.1, eif-2Bgamma, ekl-1, eri-3, eri-5, F26E4.4, fubl-1, gfl-1, gld-1, gtbp-1, haf-4,
hda-3, his-24, hpl-2, hrpu-2, idha-1, ima-3, imb-2, ints-1, ints-4, isw-1, kin-10, kle-2, let-630, lin-15B, lin-5, M03C11.3, marc-2, mdt-18, mes-4, mfap-1, mog-7, mrg-1, mrpl-24, mtk-1, mut-15,
mut-16, mut-7, nap-1, ncbp-2, ncl-1, npp-1, npp-16, npp-9, paa-1, pop-1, pqn-70, prp-17, prp-21, ran-3, rba-1, rde-1, rde-2, rde-8, rha-2, rnp-2, rpl-23A.2, rrf-1, rsd-2, rsp-7, ruvb-1,
ruvb-2, sago-1, sams-3, sek-3, set-16, sin-3, skr-1, slc-25A42, smg-2, smut-1, snr-7, spd-5, sumv-2, T19B4.5, T23D8.3, T24B8.7, T25G3.3, tceb-3, tcer-1, tgs-1, uri-1, usp-48, vha-11, vsra-1, W06E11.1,
xpo-2, Y61A9LA.10, zfp-1, zfp-3, zipt-11, ZK1127.3, ZK1127.4, ZK1127.5, znf-622
